PMC7806951-mmc2.xlsx-CS-HBE VS HBE Hyper down-geneId
Homo sapiens, Enrichr library Rummagene signatures

Study: PMC7806951
Set type: gene sets mined from supplementary tables of open-access papers
Resource: https://rummagene.com/

Labelled down (51):
- TYW2 (tRNA wybutosine-synthesizing protein 2)
- TOMM5 (translocase of outer mitochondrial membrane 5)
- CHRNB1 (cholinergic receptor nicotinic beta 1 subunit)
- TRNT1 (tRNA nucleotidyl transferase 1)
- FAM220A (family with sequence similarity 220 member A)
- CDKN3 (cyclin dependent kinase inhibitor 3)
- FAM110A (family with sequence similarity 110 member A)
- WIPF1 (WAS/WASL interacting protein family member 1)
- GORASP1 (golgi reassembly stacking protein 1)
- GLO1 (glyoxalase I)
- COPS4 (COP9 signalosome subunit 4)
- PPIL3 (peptidylprolyl isomerase like 3)
- JMJD4 (jumonji domain containing 4)
- EXO1 (exonuclease 1)
- KIN (Kin17 DNA and RNA binding protein)
- HSBP1L1 (heat shock factor binding protein 1 like 1)
- DIO2 (iodothyronine deiodinase 2)
- ZBTB4 (zinc finger and BTB domain containing 4)
- FAM217B (family with sequence similarity 217 member B)
- MT1X (metallothionein 1X)
- DDX47 (DEAD-box helicase 47)
- TPM1 (tropomyosin 1)
- CENPN (centromere protein N)
- H2AZ1 (H2A.Z variant histone 1)
- RPL22L1 (ribosomal protein L22 like 1)
- RWDD1 (RWD domain containing 1)
- TPMT (thiopurine S-methyltransferase)
- CDH2 (cadherin 2)
- FAM220BP (family with sequence similarity 220 member B, pseudogene)
- KANK4 (KN motif and ankyrin repeat domains 4)
- SLC39A10 (solute carrier family 39 member 10)
- CPA4 (carboxypeptidase A4)
- CSGALNACT1 (chondroitin sulfate N-acetylgalactosaminyltransferase 1)
- HACD2 (3-hydroxyacyl-CoA dehydratase 2)
- PMEPA1 (prostate transmembrane protein, androgen induced 1)
- SELENOF (selenoprotein F)
- RBIS (ribosomal biogenesis factor)
- CYP51A1 (cytochrome P450 family 51 subfamily A member 1)
- AIF1L (allograft inflammatory factor 1 like)
- MT2A (metallothionein 2A)
- COMMD6 (COMM domain containing 6)
- LRR1 (leucine rich repeat protein 1)
- SUMO3 (small ubiquitin like modifier 3)
- FHL2 (four and a half LIM domains 2)
- ZNF398 (zinc finger protein 398)
- DUSP3 (dual specificity phosphatase 3)
- MARCHF8 (membrane associated ring-CH-type finger 8)
- CDK2AP2 (cyclin dependent kinase 2 associated protein 2)
- SLC27A2 (solute carrier family 27 member 2)
- ARL2BP (ARF like GTPase 2 binding protein)
- VDR (vitamin D receptor)
